# 18478077-Table2b

Organism: Homo sapiens
Source: Harmonizome dataset GeneSigDB Published Gene Signatures
Set type: PubMedID
Association: gene-PubMedID associations by PubMedID of publication reporting gene signature
Measurement: association by data aggregation

Genes (16):
MIR182, MIR199A1, MIR151A, MIR147A, MIR325, MIR30A, MIR9-1, MIR34C, MIR15B, MIR302D, MIR103A1, MIR367, MIR372, MIR184, MIR26A1, MIR302B

Study: PMID:18478077
Link: http://genesigdb.org/genesigdb/signaturedetail.jsp?signatureId=18478077-Table2b
